# Central neuroblastoma

Organism: Homo sapiens
Source: Enrichr library DisGeNET
Set type: genes associated with a disease
Resource: https://www.disgenet.org

Genes (1654):
SEPTIN1, AAAS, AADAC, AATF, ABCA1, ABCA2, ABCB1, ABCB4, ABCB6, ABCC1, ABCC3, ABCC4, ABCG2, ACAT1, ACHE, ACIN1, ACKR3, ACO1, ACP1, ACTG1, ACTN4, ACVRL1, ACY1, ACY3, ADAM10,
ADAM17, ADAP1, ADCY2, ADCYAP1, ADCYAP1R1, ADH1A, ADH7, ADM, ADRB2, ADRB3, AGER, AGO1, AGTPBP1, AHCY, AHR, AHSA1, AIMP2, AIPL1, AJAP1, AKR1B1, AKT1, AKT2, ALB, ALDH1A2, ALDOC,
ALK, ALOX12, ALOX15, ALOX5, ALPI, ALX3, AMACR, ANG, ANGPT2, ANK2, ANXA2, ANXA5, APAF1, APC, APEH, APH1A, APLP1, APLP2, APOD, APOE, APP, APRT, APTX, AR, ARF3,
ARFGEF2, ARG1, ARG2, ARHGAP24, ARHGAP32, ARHGEF18, ARHGEF2, ARHGEF28, ARHGEF7, ARID1A, ARID1B, ARID3B, ARNT2, ARRB2, ARSF, ARSH, ARTN, ASCC1, ASCL1, ASH1L, ASIC2, ASPA, ASPH, ASXL3, ATAT1,
ATF2, ATF3, ATF4, ATG5, ATM, ATN1, ATP7A, ATR, ATRX, ATXN2, ATXN3, ATXN8, AURKA, AURKB, AVP, B2M, B3GAT1, B3GNT3, B4GALNT1, B4GALT3, BACE1, BACH2, BAD, BAG3, BAK1,
BAMBI, BARD1, BAX, BBC3, BBS2, BCAR1, BCHE, BCL11B, BCL2, BCL2L11, BCL2L2, BCL2L2-PABPN1, BCR, BCS1L, BDNF, BGLAP, BIN1, BIRC5, BIRC6, BLK, BMAL1, BMI1, BMP2, BRAF, BRCA1,
BSG, BTRC, C1QBP, C1QL1, CA2, CADM1, CALCA, CALCR, CALM1, CALM2, CALM3, CALR, CAMK2B, CAMK2G, CAMKK2, CAMKMT, CAMTA1, CAPG, CASC15, CASP1, CASP10, CASP2, CASP3, CASP4, CASP8,
CASP9, CASR, CAST, CASZ1, CAT, CAV1, CAV2, CAVIN3, CCDC174, CCK, CCL18, CCL2, CCL20, CCL21, CCL7, CCM2, CCNB1, CCND1, CCND2, CCNE1, CCNG2, CCNT1, CCR5, CCR6, CD177,
CD19, CD1D, CD24, CD248, CD274, CD276, CD2AP, CD34, CD38, CD40, CD40LG, CD44, CD46, CD47, CD53, CD59, CD80, CD81, CD82, CD83, CD86, CD8A, CD9, CD99, CDA,
CDC42, CDC6, CDCA2, CDH13, CDH5, CDK1, CDK11A, CDK11B, CDK2, CDK4, CDK5, CDK6, CDK9, CDKL5, CDKN1A, CDKN1B, CDKN1C, CDKN2A, CDKN2B, CDKN2C, CDKN2D, CDKN3, CEACAM5, CEBPA, CEBPZ,
CEND1, CENPE, CENPS, CENPS-CORT, CERK, CERS1, CES2, CFC1, CFL1, CFLAR, CHAF1A, CHAT, CHD5, CHEK1, CHGA, CHGB, CHKA, CHL1, CHM, CHMP2B, CHN1, CHN2, CHP1, CHPT1, CIB1,
CIC, CIITA, CIP2A, CIRSR, CLCN4, CLMN, CLN3, CLOCK, CLU, CLYBL, CMA1, CMPK2, CNOT1, CNR1, CNR2, CNTF, COASY, COL11A2, COL18A1, COMMD1, COMMD3-BMI1, COPS4, COX8A, CPD, CPZ,
CRABP1, CRABP2, CREB1, CREBBP, CREM, CRH, CRHR1, CRISP2, CRK, CRLF1, CRMP1, CRP, CRYGC, CRYGEP, CRYZ, CSF1, CSF2, CSF3, CSF3R, CSNK1E, CTAG1A, CTAG1B, CTCFL, CTH, CTNNB1,
CTNNBIP1, CTSB, CTSD, CTSL, CUL1, CUL7, CUL9, CUX1, CX3CL1, CX3CR1, CXCL12, CXCL13, CXCL8, CXCR4, CYLD, CYP26A1, CYP26B1, CYP2D6, CYTL1, DAB1, DAP, DAPK2, DAPK3, DBH, DCC,
DCK, DCLK1, DCTN4, DCX, DDC, DDIT3, DDX1, DDX4, DDX41, DECR1, DENR, DEPP1, DES, DFFA, DFFB, DGCR2, DHCR24, DHDDS, DHRS3, DHX9, DIABLO, DICER1, DISC1, DKK1, DKK3,
DLD, DLG4, DLGAP1, DLGAP5, DLK1, DMBT1, DNAAF4, DNAH8, DNAJC10, DNAJC11, DNASE1, DNER, DNM1L, DNMT3B, DOCK4, DOT1L, DPYSL2, DRD2, DSC3, DTNBP1, DTYMK, DUSP13B, DUSP2, DUSP23, DUSP26,
DVL1, DVL3, DYM, DYNLL1, E2F1, E2F2, E2F3, EBF1, EBI3, ECE1, ECEL1, EDN1, EDNRA, EDNRB, EEF2, EFNB2, EFNB3, EFS, EGF, EGFR, EGLN3, EGR1, EGR2, EIF2AK2, EIF4G2,
ELAVL2, ELAVL4, ELK1, ELOC, ELP1, EMP3, ENC1, ENDOG, ENO1, ENO2, ENPP2, EPAS1, EPHA2, EPHA3, EPHA8, EPHB2, EPHB6, EPO, EPOR, ERAP2, ERBB2, ERBB3, ERBB4, ERRFI1, ERVK-20,
ERVK-6, ERVW-1, ESCO1, ESR1, ETS1, ETV1, EVI5, EWSR1, EXTL1, EZH2, F2RL3, FABP3, FABP7, FAIM2, FAM107A, FAM163A, FAM3B, FAS, FASLG, FBRS, FBXO5, FBXO8, FBXW11, FBXW4, FCGR2A,
FCGR3A, FCGR3B, FFAR1, FGA, FGF13, FGF2, FGF6, FGF8, FGFR1, FGFR2, FGFR4, FHL2, FKBP4, FLI1, FLOT1, FLT1, FLT3, FLT3LG, FLT4, FMR1, FN1, FOS, FOSB, FOSL1, FOXD3,
FOXM1, FOXO1, FOXO3, FOXP1, FOXR1, FRA2C, FRMD7, FRYL, FST, FTMT, FTO, FUS, FXN, FZD1, FZD5, FZD6, G6PC1, GAB2, GABPA, GAL, GALNT14, GALNT9, GALR2, GAP43, GAPDH,
GAREM2, GART, GAS1, GATA2, GATA3, GATA4, GATD3, GATD3B, GBA1, GCA, GCG, GCH1, GCLC, GDAP1, GDE1, GDF5, GDNF, GDPD5, GFAP, GH1, GHRH, GJA5, GJA8, GLB1, GLC3B,
GLI1, GLI2, GLP1R, GLRX, GLS2, GMCL1, GMCL2, GNAS, GORASP1, GPC2, GPC3, GPRC5A, GPX1, GRAMD4, GRAP2, GRB2, GRHL1, GRIA2, GRK2, GRM1, GRM2, GRM5, GRN, GRP, GRPR,
GS1-600G8.3, GSK3B, GSR, GSTK1, GSTM1, GSTP1, GTF2H1, GTPBP4, HACE1, HAGLR, HAND2-AS1, HBEGF, HCAR3, HCLS1, HDAC1, HDAC10, HDAC2, HDAC3, HDAC5, HDAC6, HDAC8, HDAC9, HENMT1, HERC2, HES1,
HES2, HES4, HES5, HEXIM1, HFE, HGF, HGS, HHAT, HHIP, HIC1, HIF1A, HIPK2, HK2, HLA-A, HLA-C, HLA-G, HMGA1, HMGA2, HMGB1, HMOX1, HNF4A, HNRNPA1, HOXB5, HOXC6, HOXC9,
HOXD1, HOXD8, HOXD9, HOXD@, HPCAL1, HPGDS, HPR, HPRT1, HPSE, HRAS, HSD17B6, HSF1, HSP90AA1, HSP90B1, HSPA14, HSPA1A, HSPA1B, HSPA4, HSPA5, HSPA8, HSPA9, HSPB1, HSPB2, HSPB3, HSPB6,
HSPD1, HSPE1, HSR, HTC2, HTR1B, HTR2A, HTR2C, HTR4, HTRA2, HTT, IAPP, ICA1, ICAM1, ICAM2, ID2, ID3, IDE, IFIH1, IFNA1, IFNA13, IFNA2, IFNAR1, IFNB1, IFNG, IGF1,
IGF1R, IGF2, IGF2-AS, IGF2BP1, IGFBP2, IGFBP3, IGFBP4, IGFBP5, IGFBP6, IGFBP7, IGHG3, IGHV1-12, IL12RB1, IL17C, IL18, IL18R1, IL1A, IL1B, IL2, IL21, IL22, IL24, IL2RA, IL2RB, IL3,
IL31RA, IL4, IL6, IL6R, IL7, IL7R, IMMT, ING1, ING2, INSM1, INSRR, INTS6, IQCJ, IQGAP1, IRAK1, IRF1, IRF2, IRF3, IRS1, ISL1, ITGA2, ITGA2B, ITGA4, ITGA5, ITGAM,
ITGAV, ITIH4, ITLN1, ITM2B, ITPR1, ITPR2, ITPR3, ITSN1, JAG1, JAK2, JUN, JUNB, JUND, KCNA3, KCNH2, KCNH4, KCNH8, KCNIP3, KCNJ2, KCNJ3, KCNJ5, KCNQ1OT1, KCNQ4, KDM1A, KDM3A,
KDM4B, KDM5B, KDR, KHDRBS1, KHSRP, KIDINS220, KIF1A, KIF1B, KIF3C, KIF5B, KIT, KITLG, KLC1, KLF4, KLF6, KLK3, KLRC4-KLRK1, KLRK1, KMT2A, KNG1, KRAS, KRIT1, KRT19, L1CAM, LAG3,
LAMC2, LBX1, LCMT1, LDHA, LDLR, LEP, LEPR, LGALS1, LGALS13, LGALS16, LGALS3, LGALS3BP, LGALS7, LGALS7B, LGI1, LGR5, LIFR, LIG1, LIG3, LILRB1, LIMK2, LIN28A, LIN28B, LINC01194, LINC02210-CRHR1,
LMNA, LMO1, LMO3, LMO4, LOC100506248, LOC102724250, LOXL3, LPAR1, LRG1, LRP1, LRP10, LRP2, LRP8, LRRC17, LRRK2, LRRN1, LRRN3, LTA, LYAR, LZIC, MAD1L1, MADD, MAGEA1, MAGEA3, MAGED4,
MAGED4B, MAGT1, MAK16, MALAT1, MANF, MAOA, MAOB, MAP1B, MAP2, MAP2K1, MAP2K4, MAP2K7, MAP3K12, MAP3K5, MAP3K8, MAPK1, MAPK14, MAPK3, MAPK7, MAPK8, MAPK9, MAPKAP1, MAPT, MARCKS, MARCKSL1,
MARK2, MASTL, MAT1A, MAT2A, MAT2B, MATK, MAX, MB, MBD2, MCAT, MCF2L2, MCHR1, MCL1, MCM7, MCPH1, MCTS1, MDK, MDM2, MDM4, MECP2, MEG3, MEGF10, MEIS1, MEIS2, MEMO1,
MEN1, METAP2, MFGE8, MFN2, MFSD12, MGAT5, MGAT5B, MGST1, MICA, MICOS10-NBL1, MIF, MIR100HG, MIR106A, MIR107, MIR10A, MIR10B, MIR125B1, MIR128-1, MIR137, MIR145, MIR146A, MIR149, MIR15A, MIR17, MIR17HG,
MIR182, MIR184, MIR18A, MIR192, MIR200A, MIR200B, MIR204, MIR205, MIR21, MIR22, MIR221, MIR27B, MIR29A, MIR30A, MIR335, MIR337, MIR338, MIR340, MIR34A, MIR362, MIR363, MIR375, MIR380, MIR381, MIR410,
MIR421, MIR432, MIR4487, MIR449A, MIR487B, MIR488, MIR497, MIR520F, MIR542, MIR558, MIR580, MIR591, MIR595, MIR659, MIR885, MLANA, MLF1, MME, MMP14, MMP2, MMP9, MMRN1, MNAT1, MNX1, MOK,
MOS, MPHOSPH6, MPHOSPH9, MPPED2, MPZ, MRC1, MROS, MSC, MSH2, MSH3, MSH6, MSN, MSRA, MSX1, MT-CO2, MT-TA, MTAP, MTDH, MTG1, MTHFS, MTOR, MUC1, MVP, MXD1, MXD3,
MXI1, MYB, MYBL2, MYC, MYCL, MYCN, MYCNOS, MYD88, MYEOV, MYOG, MZB1, NAA50, NAALADL1, NACC1, NAGLU, NAMPT, NANS, NAP1L1, NAT1, NAV2, NBAS, NBAT1, NBL1, NBPF1, NBPF14,
NBPF17P, NCAM1, NCOR2, NCS1, NDEL1, NDN, NDRG1, NDRG2, NDUFAF2, NDUFB11, NDUFV2, NECTIN1, NEDD9, NEFH, NEFL, NEGR1, NELFE, NES, NEU4, NEUROD1, NEUROG1, NF1, NF2, NFE2L2, NFIA,
NFIB, NFIC, NFIX, NFKB1, NGB, NGF, NGFR, NHLH1, NHLH2, NIF3L1, NKAIN2, NKX2-2, NLK, NLN, NME1, NME1-NME2, NME2, NME3, NME4, NNMT, NOA1, NOL3, NOP53, NOS1, NOS2,
NOTCH1, NOTCH2, NOTCH3, NOVA2, NPAS4, NPC1, NPFF, NPFFR2, NPM1, NPPA, NPTX2, NPY, NPY1R, NPY2R, NPY5R, NQO1, NQO2, NR0B1, NR1I2, NR1I3, NR2E1, NR3C1, NR4A2, NR4A3, NRAS,
NRDC, NRF1, NRGN, NRP1, NSD1, NSF, NT5C3A, NTF3, NTN1, NTRK1, NTRK2, NTRK3, NTS, NUBP1, NUMBL, NUP214, NUP62, NUTF2, OAZ1, OAZ2, OCA2, ODC1, OPN4, OPRL1, OPRM1,
OPTN, OSBPL1A, OSCP1, OSM, OTUD4, OXA1L, OXT, P2RX1, P2RX2, P2RX3, P2RX4, P2RX5, P2RX6, P2RX7, P2RY1, P2RY2, P2RY4, P2RY6, P4HB, PABPC4, PADI4, PAEP, PAK5, PAM, PARK7,
PARN, PARP1, PARP3, PAWR, PAX3, PBX1, PCDHB@, PCMT1, PCNA, PCSK6, PDCD1, PDGFA, PDGFRA, PDGFRB, PDIA2, PDIK1L, PDK1, PDLIM5, PDPN, PDYN, PEA15, PEBP1, PECAM1, PEG3, PENK,
PER2, PER3, PES1, PEX14, PGP, PHOX2A, PHOX2B, PI15, PIAS2, PIK3C2B, PIK3CA, PIK3CB, PIK3CD, PIK3CG, PIK3R1, PIN1, PINK1, PINK1-AS, PIP, PITX3, PKLR, PKMYT1, PKNOX1, PLA2G1B, PLA2G2A,
PLA2G6, PLAAT4, PLAT, PLB1, PLEKHG5, PLK1, PLXNA2, PMAIP1, PML, PNMT, PNO1, PNOC, PNP, PNPLA6, PNPT1, POLDIP2, POM121, POMC, POMGNT1, POU4F1, POU4F2, POU5F1, PPARA, PPARD, PPARG,
PPM1D, PPP1R11, PPP1R2C, PPP2CA, PPP2R2B, PPP5C, PPRC1, PPT1, PRAF2, PRB1, PRB2, PRDM2, PRDX2, PRDX5, PREP, PRF1, PRICKLE1, PRKAA1, PRKAA2, PRKAB1, PRKCA, PRKCE, PRKCI, PRKDC, PRKN,
PRL, PRNP, PROM1, PROX1, PRPH, PRRT2, PRSS55, PRUNE1, PRUNE2, PSD4, PSEN1, PSEN2, PSENEN, PSIP1, PSMC5, PSMD4, PSMG1, PTBP1, PTBP2, PTCH1, PTCH2, PTEN, PTGDR, PTGER2, PTGES,
PTGS2, PTHLH, PTK2, PTK2B, PTMA, PTMAP4, PTN, PTP4A3, PTPA, PTPN11, PTPRA, PTPRC, PTPRD, PTPRF, PTPRT, PVALB, PVR, PVT1, PWAR4, PXN, PYCARD, QPCT, QRSL1, QSOX2, RAB1B,
RAB40B, RAB6B, RAB7A, RAB7B, RABGEF1, RAC1, RAE1, RAF1, RALBP1, RALYL, RAMP1, RAN, RAP1A, RAP1B, RAP2B, RAPGEF1, RARA, RARB, RARG, RASGRF1, RASSF1, RASSF10, RASSF5, RASSF6, RASSF7,
RB1, RBM3, RBMS3, RBP7, RCAN1, RECK, REG1A, REL, RELA, RELN, REST, RET, RFC2, RFX1, RGS16, RGS4, RHD, RHO, RHOT1, RHOV, RIGI, RIMS2, RIPK1, RITA1, RNF11,
RNF19A, RNPEP, ROBO2, ROCK1, ROCK2, RORA, ROS1, RP1, RPS6KA3, RPS6KB1, RPSA, RRBP1, RRP1, RRP1B, RSRC1, RTEL1, RTL1, RTN4R, RUNX2, RUNX3, RXRB, S100A12, S100A6, S100B, SAA1,
SAA@, SART1, SART3, SBNO1, SBNO2, SCG2, SCG3, SCGB3A1, SCN1A, SCN7A, SCNN1A, SCT, SDC1, SDHA, SDHAF2, SDHB, SDHC, SDHD, SEMA6A, SERPINE1, SERPINE2, SERPING1, SERPINH1, SESN2, SETD2,
SFPQ, SFRP1, SGCB, SGCG, SGK1, SGSM3, SH2D3C, SH2D5, SHBG, SHC3, SHF, SHH, SHMT2, SIGLEC7, SIRT1, SIRT6, SIX1, SKIL, SKP1, SKP2, SLC11A2, SLC12A9, SLC16A1, SLC18A1, SLC19A1,
SLC1A5, SLC23A2, SLC25A1, SLC25A21, SLC25A27, SLC2A4RG, SLC35G1, SLC44A1, SLC45A1, SLC5A5, SLC6A2, SLC6A3, SLC6A4, SLC6A8, SLCO6A1, SLFN11, SLIT2, SLPI, SLU7, SMAD4, SMARCB1, SMC2, SMG1, SMN1, SMN2,
SMOC1, SMOX, SMR3B, SMS, SMUG1, SMYD5, SNAI2, SNAP25, SNCA, SNCAIP, SNCB, SNHG1, SNHG16, SNRPN, SNURF, SOCS3, SOD1, SOD2, SOS1, SOX2, SP1, SPAG16, SPARC, SPHK1, SPMAP2,
SPP1, SPR, SPTBN1, SPZ1, SQSTM1, SRC, SREBF2, SRGAP3, SRRM2, SRSF1, SRSF3, SSBP1, SST, SSTR2, ST8SIA2, ST8SIA4, STAT1, STAT3, STAT4, STAT5A, STAT5B, STC2, STK11, STK25, STMN1,
STMN2, STMN4, STS, SULF2, SULT1E1, SUMO1, SYN1, SYNJ1, SYP, SYT1, TAC1, TAF12, TAF2, TAFAZZIN, TAM, TARDBP, TAS2R62P, TAT, TBC1D9, TBCEL, TBP, TBPL1, TBX5, TCF3, TCF4,
TCF7, TCHP, TCN1, TEK, TENM2, TERF2, TERF2IP, TERT, TFAP2B, TFAP2E, TFE3, TFPI2, TFRC, TGFA, TGFB1, TGFB2, TGFBR3, TGFBR3L, TGM2, TH, THBS1, THPO, THY1, TIAM1, TIAM2,
TIMP2, TIPARP, TLE1, TLK2, TLR2, TLR3, TLR9, TLX2, TMSB10, TMSB15A, TMSB15B, TMSB4X, TNC, TNF, TNFRSF10C, TNFRSF10D, TNFRSF1B, TNFRSF25, TNFRSF9, TNFSF10, TNFSF9, TNKS, TOB1, TOP1, TOP2B,
TOR2A, TP53, TP63, TP73, TPI1, TPM3, TPPP3, TPTEP2, TPX2, TRAT1, TRH, TRIM16, TRIM24, TRIM32, TRPA1, TRPC1, TRPM2, TRPM7, TRPM8, TRPV1, TSC1, TSPAN31, TSPO, TTR, TUBB3,
TWIST1, TXN, TYMP, TYR, TYRP1, UBB, UBE2C, UBE2N, UBE3B, UBE4A, UBE4B, UBL5, UBQLN1, UCHL1, ULK1, UNC45A, UNC5D, UQCRFS1, URGCP, USP24, USP7, UTRN, VANGL2, VAV1, VCAM1,
VCX3A, VDAC1, VDR, VEGFA, VEGFD, VHL, VIM, VIP, VMA22, VTN, WARS1, WARS2, WASF3, WASHC5, WDR5, WDTC1, WEE1, WIF1, WLS, WNK1, WNT3, WNT3A, WNT5A, WNT7A, WSB1,
WWC1, WWOX, XAB2, XAF1, XBP1, XBP1P1, XCL1, XKR3, XPA, XPNPEP1, XPR1, XRCC6, XRN1, YARS1, YBX1, YWHAZ, ZAR1, ZBTB17, ZBTB48, ZC3H12A, ZFHX3, ZFPM2, ZKSCAN7, ZMAT3, ZMYND10,
ZNF236, ZNF331, ZNF423, ZSCAN10
